# molecular sensor activity

Organism: Drosophila melanogaster
Source: Gene Ontology annotations
Aspect: molecular function
Evidence codes: ISS sequence or structural similarity

Binding to a molecule and eliciting a change in the protein's activity in response to the intracellular level of that molecule.

Genes annotated directly (1):
- Gmppa (GDP-mannose pyrophosphorylase A): enables, ISS

Further genes annotated to more specific terms (28):
CG11596, spn-D, Sesn, Rad51D, Gyc88E, Syt7, PICK1, pHCl-2, Sytalpha, Syt1, CG33490, Sytbeta, Xpc, Syt12, ine, Stim, ICA69, Syt4, spn-A, CG33489, Pms2, spn-B, Msh6, Mlh1, Swip-1,
spel1, CG32086, pelo

Identifier: GO:0140299
Synonyms: small molecular sensor activity; small molecule sensing activity
Parent terms: is a molecular function regulator activity
Child terms with annotated genes: osmosensor activity (1); oxygen sensor activity (1); membrane curvature sensor activity (2); DNA damage sensor activity (9); metal ion sensor activity (12); amino acid sensor activity (2); stalled ribosome sensor activity (1)
